Disease: hereditary spastic paraplegia 72A
Species: Rattus norvegicus
Database: Alliance of Genome Resources disease annotations
Description: A hereditary spastic paraplegia that has material basis in a heterozygous mutation in the REEP2 gene on chromosome 5q31.2.
Identifier: DOID:0110817
Synonyms: autosomal dominant spastic paraplegia type 72; hereditary spastic paraplegia 72; spastic paraplegia 72, autosomal dominant; SPG72
Parent terms: is a autosomal dominant disease; is a hereditary spastic paraplegia
Evidence codes: IEA electronic annotation

Associated genes (1):
- Reep2 (receptor accessory protein 2): implicated via orthology, IEA based on REEP2 (Hsa)
